# folate import into mitochondrion

Organism: Mus musculus
Source: Gene Ontology annotations
Aspect: biological process
Evidence codes: ISS sequence or structural similarity

The process in which folic acid is transported from the cytosol into the mitochondrial matrix.

Genes annotated directly (1):
- Slc25a32 (solute carrier family 25, member 32): involved in, ISS

Identifier: GO:1904947
Parent terms: is a folate transmembrane transport
